Gene set: PMC3108053__F1
Species: Homo sapiens
Database: Harmonizome dataset PFOCR Pathway Figure Associations 2024
Description: Fanconi anemia pathway and ICL repair: implications for cancer therapy (Pathway Figure Optical Character Recognition, )
Study: PMC3108053
Link: https://pfocr.wikipathways.org/figures/PMC3108053__F1.html
Set type: pathway
Association: protein-pathway associations extracted from figures in published literature
Measurement: association by literature curation

Genes (9):
RAD51C, FAAP100, FANCD2, UBE2T, ATM, FANCL, FANCI, FAAP24, ATR
